SKMEL2
Homo sapiens, Harmonizome dataset DepMap CRISPR Gene Dependency

Melanoma cell line (Cancer Dependency Map)

Link: https://depmap.org/portal/cell_line/ACH-001190
Set type: cell line
Association: gene-cell line associations by sensitivity of cell line to gene knockdown
Measurement: relative cell proliferation

Genes (281):
PICK1, OR9G4, SLC25A17, CDH9, OR4D6, DESI1, ICAM2, DMC1, ZNF280B, PRAME, ZDHHC5, BNC2, ADK, FAM13B, OR52D1, CLDN5, OR5AN1, OR8J3, KANK1, CBY1, ARHGEF11, SOX6, RGL4, LRRC75B, CDKL3,
RPA4, XPO6, PHTF2, C16orf89, AMMECR1, C20orf96, ADAM9, GNA13, KDELR3, PHF10, OR8U1, CHD9, SDHAF4, SIKE1, CDK14, BCL2A1, SYNGR1, KRTAP4-4, ZNF367, MS4A6A, CYB5R3, IFIT1, RCAN2, ASPHD2, FBXO7,
MGAT3, JTB, MARK3, NRAS, KIAA0586, DRICH1, HPRT1, SNX5, SLC43A3, APOBEC3D, CBX7, OR2Z1, USP46, PRODH, KLHDC9, PHF14, SCGB1D2, MRTFB, NPTXR, SPMIP4, GID8, CACNA1I, SAA4, CABIN1, OXR1,
BCL2L13, SEC22A, OR8K1, AGL, ENAH, CTTN, TUBA8, TUT7, ZNF148, OAT, CDK15, C22orf15, EIF2AK4, SOX10, RPL22L1, ZNF280A, KRTAP5-5, CTNNA2, WBP2NL, RAF1, MAFF, CFHR1, OR4D9, SLCO2A1, SUCO,
SLC16A8, CTXN2, ZFAND6, TTC31, SPNS1, CNN3, OR52M1, TPH1, TMOD3, ESCO2, TSSK2, OR8H1, OR8B3, VPS33B, CAPS2, RDX, SRI, CPAP, FAM111A, CCT8L2, PCDH20, NXNL2, CLTCL1, ANKMY2, SUSD2,
VEZF1, OR7C1, ZNF75A, PRR15L, CA10, CATSPER4, AP3B1, RTL10, SHOC2, ADNP2, DGCR6, SPMIP3, COMT, CRK, HOXD3, MXD4, PHF3, OR6M1, ZNF248, TCF20, SCGB2A2, C17orf67, FKBP3, HTT, RUFY1,
OR5A1, RGS11, DERL3, ST3GAL5, IL32, PDGFB, ARVCF, VPS29, APC, SSX2IP, BAIAP2L2, GCA, TAB1, SPRED2, CFAP36, TJP1, INSYN1, UBE2J2, KXD1, DMRTC2, PPP5C, MYO18B, H3-4, SPINK9, PPP2R2A,
MIMS2, SAFB, FBXO42, CCNT1, PCSK2, AMMECR1L, ELMO2, PTPN1, MAGEB10, CKAP2, MS4A8, ERP44, XPO7, SEC62, CXCL12, NXPE3, NRDC, HSD3B1, EPHX1, TRIP12, HIVEP3, FGF19, CTSV, SCGB2A1, LIN37,
CXCL9, TMEM244, WDR5B, CRYZ, GSC2, POLDIP3, ZEB2, FILIP1L, TMEM236, TFAP2D, CYP4F11, PHF8, C22orf23, ASCC3, MAEA, TAGLN3, TBC1D24, BCL2L2, ARNT2, LHFPL7, SCARA3, ZNF114, BCAR3, CCDC6, TNFSF14,
ARL8B, SLC36A3, IFNA4, TSHB, HCFC1R1, ARRB1, SLC39A2, GBP4, TAPT1, PIWIL1, EYA2, OOSP2, DIDO1, ZNF383, PRDX3, NMB, ARPC2, LUM, SGSM1, TPBG, PRG3, OR4S2, MTA2, SAXO1, NEK1,
ZNF599, ASNS, DPY19L3, EBAG9, CTAGE1, LIPN, ORM1, TBC1D5, UTP14C, CUL4B, MAN1C1, GJC1, OR4D10, RIC3, PLEK, NMS, STPG2, ARHGAP11A, IL31, SH2D7, EVX2, CDS2, DDX43, RRH, KIF2A,
TRMT6, S100P, C6orf120, CSDC2, CYREN, ZNF713
